Organism: Escherichia coli K-12
Source: Gene Ontology annotations
Aspect: molecular function
Evidence codes: IPI physical interaction

Genes annotated directly (1):
- gltI: enables, IPI with L-aspartate(1-) PMID:1091635

GO term: aspartate binding
Binding to aspartate, the alpha-amino-acid anion of 2-aminobutanedioic acid that has formula C4H5NO4.
Identifier: GO:0070335
Synonyms: aspartic acid binding
Parent terms: is a amino acid binding; is a carboxylic acid binding
